Organism: Aspergillus nidulans FGSC A4
Source: Gene Ontology annotations
Aspect: molecular function
Evidence codes: IBA biological aspect of ancestor; IEA electronic annotation

Genes annotated directly (1):
- ANIA_05224 (ENTH domain protein): enables, IBA; IEA

GO term: 1-phosphatidylinositol binding
Binding to a phosphatidylinositol, a glycophospholipid with its sn-glycerol 3-phosphate residue is esterified to the 1-hydroxyl group of 1D-myo-inositol.
Identifier: GO:0005545
Parent terms: is a phospholipid binding
